TRIM27
Homo sapiens, Harmonizome dataset Pathway Commons Protein-Protein Interactions

tripartite motif containing 27. This gene encodes a member of the tripartite motif (TRIM) family. The TRIM motif includes three zinc-binding domains, a RING, a B-box type 1 and a B-box type 2, and a coiled-coil region. This protein localizes to the nuclear matrix. It interacts with the enhancer of polycomb protein and represses gene transcription. It is also thought to be involved in the differentiation of male germ cells. Fusion of the N-terminus of this protein with the truncated C-terminus of the RET gene product has been shown to result in production of the ret transforming protein. [provided by RefSeq, Jul 2008] (NCBI Entrez Gene Database, 5987)

Link: http://www.ncbi.nlm.nih.gov/gene/5987
Set type: interacting protein
Association: protein-protein associations from low-throughput or high-throughput protein-protein interaction data
Measurement: association by data aggregation

Genes (179):
ABCA1, ABCF3, ABHD17A, ACIN1, AIRIM, ALMS1, AMER1, AMOTL1, AMOTL2, ANAPC1, ANAPC5, APC, ARIH2, ARNT2, ATXN7, BAG2, BAG5, BCL11B, BDH1, BEGAIN, BMI1, CCDC77, CCDC88C, CDC23, CEP192,
CEP295, CEP57, CEP72, CEP85, CEP89, CHD4, CHUK, CNTROB, CPSF1, CTNNB1, CUL4B, CUL5, DAXX, DDX19A, DDX41, DGCR6, DNAJA1, DNMT1, EID1, EIF3E, EIF4E, ENTR1, EPC1, ERC1, ETV6,
FBF1, FBXL19, FXYD6, GFI1B, GTF2F1, HDAC1, HDAC6, HR, IKBKB, IKBKE, IQCB1, IQCE, JOSD1, KCTD15, KDM1A, KIF1A, LATS2, LZTS2, MAGEA11, MAGED4, MAGEF1, MAGEL2, MBD2, MBD3, MBD4,
MCOLN1, MDM2, MED21, MIA3, MPDZ, MPHOSPH9, MVP, MYOD1, NDE1, NEDD9, NFYC, NIF3L1, NINL, NOD2, NOTCH1, NOTCH2, NUP160, NUP50, OFD1, OTUB2, PALS1, PARD3, PATJ, PAX7, PCM1,
PHLDB2, PIAS1, PIAS2, PIAS3, PIAS4, PIK3C2A, PIK3C2B, PKP4, PLAA, PML, PPFIA1, PPFIBP1, PPP1R18, PRAM1, PUF60, RASAL2, RB1, RBX1, RNF25, SEC16A, SF3A1, SIPA1L1, SIPA1L3, SLC25A10, SMARCC1,
SRRM2, STXBP4, TAL1, TANC2, TBK1, TCHP, TIMM50, TNRC6B, TP53, TRAF5, TRIM11, TRIM21, TRIM23, TRIM29, TRIM31, TRIM32, TRIM37, TRIM43, TRIM55, TRIM9, TUBGCP4, TUFT1, UBC, UBD, UBE2A,
UBE2D1, UBE2D2, UBE2D3, UBE2D4, UBE2E1, UBE2E2, UBE2E3, UBE2H, UBE2I, UBE2J1, UBE2K, UBE2L6, UBE2N, UBE2O, UBE2T, UBE2U, UBE2W, UBE2Z, UCHL3, UCHL5, UHRF2, USP2, USP47, USP54, USP7,
USP9X, ZBTB16, ZMYM3, ZNF417
